Set: cotranslational
Species: Homo sapiens
Database: Harmonizome dataset GeneRIF Biological Term Annotations
Set type: biological term
Association: gene-biological term associations from literature-supported statements describing functions of genes
Measurement: association by literature curation

Genes (20):
ABCA3, APOB, AQP1, C1GALT1, C1GALT1C1, CASR, CFTR, ENG, GCK, GGT1, HSP90AA1, HSPA1A, P4HB, PRNP, PTGS2, SEC63, SGK1, STT3A, STT3B, TRNAU1AP
